# alopecia-mental retardation syndrome 4

Organism: Xenopus laevis
Source: Alliance of Genome Resources disease annotations
Evidence codes: IEA electronic annotation

An alopecia-mental retardation syndrome that has material basis in homozygous or compound heterozygous mutation in the LSS gene on chromosome 21q22.

Associated genes (1):
- lss.S (lanosterol synthase (2,3-oxidosqualene-lanosterol cyclase) S homeolog): implicated via orthology, IEA based on LSS (Hsa)

Identifier: DOID:0080950
Synonyms: alopecia-intellectual disability syndrome 4; APMR4
Parent terms: is a autosomal recessive disease; is a alopecia-mental retardation syndrome
